microRNA set: spermatoproteasome complex (GO:1990111)
Species: Homo sapiens
Database: miEAA, GO Annotations indirect mature

microRNAs (61):
- hsa-miR-129-5p
- hsa-miR-6852-5p
- hsa-miR-939-3p
- hsa-miR-514a-5p
- hsa-miR-498-5p
- hsa-miR-1257
- hsa-miR-6787-3p
- hsa-miR-4772-3p
- hsa-miR-1303
- hsa-miR-6798-5p
- hsa-miR-30a-5p
- hsa-miR-6778-3p
- hsa-miR-4711-3p
- hsa-miR-3658
- hsa-miR-6791-3p
- hsa-miR-29b-2-5p
- hsa-miR-4714-5p
- hsa-miR-550a-3p
- hsa-miR-1304-3p
- hsa-miR-208a-3p
- hsa-miR-6733-3p
- hsa-miR-1267
- hsa-miR-499a-5p
- hsa-miR-367-5p
- hsa-miR-4255
- hsa-miR-651-3p
- hsa-miR-3664-5p
- hsa-miR-23b-5p
- hsa-miR-26b-5p
- hsa-miR-4326
- hsa-miR-3617-5p
- hsa-miR-5001-3p
- hsa-miR-142-3p
- hsa-miR-193b-5p
- hsa-miR-6829-3p
- hsa-miR-16-5p
- hsa-miR-6742-3p
- hsa-miR-6783-3p
- hsa-miR-155-5p
- hsa-miR-4477b
- hsa-miR-641
- hsa-miR-98-5p
- hsa-miR-659-3p
- hsa-miR-218-5p
- hsa-miR-375-3p
- hsa-miR-200c-5p
- hsa-miR-216a-5p
- hsa-miR-23a-5p
- hsa-miR-1183
- hsa-miR-20b-3p
- hsa-miR-550b-3p
- hsa-miR-6732-5p
- hsa-miR-6890-3p
- hsa-let-7e-5p
- hsa-miR-208b-3p
- hsa-miR-660-3p
- hsa-miR-6736-3p
- hsa-miR-6836-3p
- hsa-miR-1343-3p
- hsa-miR-7856-5p
- hsa-miR-6073
